negative regulation of CD8-positive alpha-beta T cell differentiation
Homo sapiens, miEAA, miRPathDB GO Biological process mature

microRNAs (2):
- hsa-miR-19b-3p
- hsa-miR-19a-3p
